Set: PMC7455000-pgen.1008990.s021.xlsx-CDC5 C-AME1 Ts Suppressors 23 C-Gene Name CDC5L
Species: Homo sapiens
Database: Enrichr library Rummagene transcription factors
Study: PMC7455000
Set type: gene sets mined from supplementary tables of open-access papers
Resource: https://rummagene.com/

Genes (14):
- CETN3 (centrin 3)
- CGA (glycoprotein hormones, alpha polypeptide)
- CLEC14A (C-type lectin domain containing 14A)
- DDX19B (DEAD-box helicase 19B)
- DPM1 (dolichyl-phosphate mannosyltransferase subunit 1, catalytic)
- MCM4 (minichromosome maintenance complex component 4)
- MNAT1 (MNAT1 component of CDK activating kinase)
- MOB2 (MOB kinase activator 2)
- RBM28 (RNA binding motif protein 28)
- SF3A3 (splicing factor 3a subunit 3)
- SLU7 (spliceosome associated SLU7)
- SMC4 (structural maintenance of chromosomes 4)
- SUPT6H (SPT6 homolog, histone chaperone and transcription elongation factor)
- TTC4 (tetratricopeptide repeat domain 4)
